# Meningeal cell, Central nervous system

Organism: Mus musculus
Source: CellMarker 2.0
Tissue: Central nervous system
Condition: normal

Marker genes (1):
- Slc4a10 (solute carrier family 4, sodium bicarbonate cotransporter-like, member 10): experiment (PMID 35051311)

Papers: A spatial and cellular distribution of rabies virus infection in the mouse brain revealed by fMOST and single-cell RNA sequencing. Clinical and translational medicine 2022 (PMID 35051311)
